# CTP biosynthetic process

Organism: Candida albicans SC5314
Source: Gene Ontology annotations
Aspect: biological process
Evidence codes: IBA biological aspect of ancestor; IEA electronic annotation

The chemical reactions and pathways resulting in the formation of CTP, cytidine 5'-triphosphate.

Genes annotated directly (2):
- URA7 (CTP synthase): involved in, IBA
- YNK1 (nucleoside diphosphate kinase): acts upstream of or within, IEA

Identifier: GO:0006241
Synonyms: CTP anabolism; CTP biosynthesis; CTP formation; CTP synthesis
Parent terms: is a nucleoside triphosphate biosynthetic process; is a pyrimidine ribonucleoside triphosphate biosynthetic process; is a pyrimidine ribonucleotide biosynthetic process; is a CTP metabolic process
